Organism: Homo sapiens
Source: ChEA3 tissue library, muscle
Content: genes co-expressed with the factor in samples of this tissue

Co-expressed genes (300):
DCK, GLO1, POLE3, TFAM, PRIM1, DCLRE1A, RPA2, C1QBP, YEATS4, ABHD10, MZT1, COPS3, C18ORF21, PPP1R8, TIMCC, PDCD2, CENPQ, SRP9, DSCC1, VBP1, HAT1, RFC2, OLA1, CHAC2, PMPCB,
LRRC40, MGME1, DDX20, RHEB, MIS12, DSN1, FIGNL1, NKRF, UBE2T, MIS18A, ANP32E, GMNN, MCMBP, TSN, PSMG1, ABT1, TIPRL, ABCB10, TAF5L, DARS2, TRMT10C, UBA2, SERBP1, GLDC, METAP2,
CSE1L, GLMN, NDC1, TAF5, MCM2, CDC25A, NOL11, UNG, ARV1, RRM1, NDFIP2, DUS4L, HEY1, RFC3, UBR7, PHF5A, UTP18, RFC5, DCUN1D5, AAGAB, MCM7, GINS2, USP1, YWHAE, PRELID3B,
DEK, CDC6, RAD51AP1, MCM6, MCM4, FEN1, PDSS1, KIF22, PCNA, CENPH, E2F6P4, LYPLA1, RFC4, CCT6A, TRUB1, PPA1, DCPH1, CCT8, TOMM22, MAD2L1, XRCC6, AK2, DHFR, SASS6, DTL,
TCP1, TADA1, EIF1AX, CDCA5, RNF138, ZBTB33, ASNSD1, MRM2, CCT7, CCT4, SAAL1, C9orf40, PTGES3, WDCP, EXO1, RNF139, DCTPP1, CDC7, INTS7, ORC1, CDC45, RPF1, NUDT15, CDCA7, PRMT3,
RPRD1A, CHUK, PRPS1, DBF4, MSH2, FBXO5, RAD54L, SNRPB, VRK1, MCM10, RNASEH2A, MAIP1, AASDHPPT, NIF3L1, MRPL37, MYBL2, RPAP3, DNA2, TOMM20, CCDC117, NCAPG2, NCAPH, AURKA, ARMCX5, CBX3,
MRPL9, VTA1, ZNF689, RPA1, NUF2, PPP1CC, ZWINT, SNX4, RMI1, MND1, BOD1, HAUS6, ZNF30, CAMKV, RRM2, CACYBP, PPAT, FASTKD3, LIN9, MMGT1, DENR, BIRC5, PSMA4, BLM, SP9,
RP11-61N20.3, FARSB, RUMY4, YTHDF2, ZWILCH, INTS14, TAF9B, ACTR6, CHMP2B, TTK, ZBTB6, PRDX3, ABITRAM, PRDM13, DEPDC1, PEX7, ENOPH1, RHEBL1, TRAIP, DDX1, ARL6IP6, DRG1, GPN3, CLNS1A, SLC18B1,
PLK4, EED, NUP205, HASPIN, CENPU, CFAP298, SCML2, NEIL3, SHISA8, PRPF4, DNAAF2, CMAS, RUMY2, POLR2B, BRMS1L, CENPV, WDHD1, THNSL1, TOPBP1, HPRT1, TSEN15, C10orf88, ERI2, USP39, CDT1,
NUP133, CIP2A, CCNE2, NAE1, PSMC2, MAP7D2, POLR3F, IARS2, UCHL5, SET, RRM2P3, GINS1, CCDC138, PPA2, NCAPG, NUFIP1, CCT5, RAD54B, PSAT1P1, CMC4, MARS2, FANCI, HIGD1A, RAN, SMIM45,
EXOSC9, EME1, CRYGD, MTFR2, PYURF, RPS2, GLRX3, METAP1, ASF1B, FANCL, CDC25C, ATP5PB, TIMELESS, MRPS35, BORA, MCIDAS, PCMT1, MRPL3, NUSAP1, PPIH, CHAF1A, SMC3, COIL, HSPD1, AC022182.2,
HACL1, LMNB1, SNRPD3, MCM3, HMGN2, MBLAC2, PKN3, CDK1, CCT3, MTERF3, SRSF7, PARS2, SMIM13, NPM1P9, HOXD13, MED30, ARHGAP19, RAD51, THOC3, LSM4, LYAR, DEPDC1B, PAQR3, BARHL2, ZIC5

Transcription factor: PCGF6 (polycomb group ring finger 6)
